# G92050GC

Organism: Homo sapiens
Source: Harmonizome dataset GlyGen Glycosylated Proteins
Set type: glycan
Association: protein-ligand (chemical) associations curated from protein association studies
Measurement: association by literature curation

Genes (13):
- ACE2 (angiotensin converting enzyme 2)
- C3 (complement C3)
- CDH5 (cadherin 5)
- CEACAM6 (CEA cell adhesion molecule 6)
- CFI (complement factor I)
- FN1 (fibronectin 1)
- GAA (alpha glucosidase)
- GGH (gamma-glutamyl hydrolase)
- GUSB (glucuronidase beta)
- LAMP2 (lysosome associated membrane protein 2)
- LOX (lysyl oxidase)
- PLXNC1 (plexin C1)
- PSAP (prosaposin)

Link: https://glygen.org/glycan/G92050GC
